Lymphoproliferative Disorder
Homo sapiens, Enrichr library GeDiPNet 2023

Set type: genes associated with a disease
Resource: http://gedipnet.bicnirrh.res.in/

Genes (18):
- CASP8 (caspase 8)
- CD27-AS1 (CD27 antisense RNA 1)
- XIAP (X-linked inhibitor of apoptosis)
- FASLG (Fas ligand)
- ITK (IL2 inducible T cell kinase)
- CD70 (CD70 molecule)
- IL17A (interleukin 17A)
- FAS (Fas cell surface death receptor)
- IFNG (interferon gamma)
- SH2D1A (SH2 domain containing 1A)
- CASP10 (caspase 10)
- MCM4 (minichromosome maintenance complex component 4)
- CD27 (CD27 molecule)
- KRAS (KRas proto-oncogene, GTPase)
- ZAP70 (zeta chain of T cell receptor associated protein kinase 70)
- IL2RG (interleukin 2 receptor subunit gamma)
- PLAA (phospholipase A2 activating protein)
- NRAS (NRAS proto-oncogene, GTPase)
